# methylumbelliferyl-acetate deacetylase activity

Organism: Homo sapiens
Source: miEAA, miRPathDB GO Molecular function mature

microRNAs (1):
hsa-miR-5571-5p
